PITX1 (paired like homeodomain 1)
Homo sapiens, ChEA3 tissue library, prostate

Content: genes co-expressed with the factor in samples of this tissue

Co-expressed genes (300):
TKT, TMEM132A, FBXO2, JAG2, JOSD2, NACC1, STX10, FBXW5, PLEKHH3, RCCD1, CTB-60B18.23, DYNC2I2, BBLN, ALDH16A1, NAPRT, CTD-2135J3.4, RILP, ATG4D, TMEM160, ZNF628, UBTD1, ARPC5L, DNLZ, ZNF579, NINJ1,
SIRT6, ECI1, SSNA1, PGP, SLC27A4, UBAC1, ABCA7, ARL4D, PNPLA3, PKN3, SLC2A4RG, RALY, REEP4, HOMER3, FBXL15, OSBP2, NDUFS6, MAP1S, SAMD1, THAP7, ORAI1, CDKN2A, RPL18A, URM1, NOTCH1,
TBCB, NSUN5, NFIX, POLR2E, IFITM10, ZNF524, ESS2, MIGA2, RBM42, NDOR1, SLX1A, MYPOP, SOX12, SLX9, MEX3D, NTMT1, TUFM, VDR, PEDS1-UBE2V1, SLC7A5, ANKRD9, TBC1D2, INAFM1, SLC9A3, RP11-80H5.5,
CDK16, CDH24, PPP4C, SCPEP1, UQCC3, MCM5, NSDHL, ZFYVE19, KRT10, NTF4, UGT1A6, CCDC137, TRAF2, KLK5, PAFAH1B3, NELFB, FAHD1, HNRNPA0, CYB561A3, GPANK1, SURF2, OAZ1, SH3GL1, ATP5F1D, ST6GALNAC4,
LSR, ADRM1, ABHD8, AK1, TEDC1, DDA1, SPINT2, ZNF787, NHERF1, PRKAR1B, POP7, LMO1, XXYLT1, TIMM29, FANCE, CDC34, COMTD1, IKBKGP1, MED16, PRR7, HMCES, IRF2BPL, DNAJC5, CBR1, ESRRA,
TSEN34, RP11-736N17.9, ITPK1, NDUFAF8, N4BP3, BORCS6, RTN4R, PDF, WNT7B, TECR, GADD45GIP1, FPGS, NUBP2, ZNRD2, ZNHIT2, SLC2A6, CDR2L, CCDC85B, MRGBP, CENPW, FDX2, HOXC9, MRPL34, SCO2, MGAT4B,
ATP13A5, ANAPC11, KBTBD4, PPP2R5D, TMUB1, RHOD, GRHPR, ASB6, UBE2S, CLDN23, LY6E, MSRB1, TRMT1, SACK1H, CBARP, HINT2, RITA1, PTRH1, THOC3, MBD3, AGPAT2, ZMYND19, MRPS12, BRME1, ATG9A,
NAIF1, TUBA4A, CARD19, PSMC5, RPS2P5, ZDHHC12, EMC6, SNRNP25, CHADL, GRWD1, LHB, MPV17L2, NR2F6, FAM174C, ERF, MGMT, TYSND1, ENDOG, MRPS11, CYP4F3, PSMC3, SCAF1, CORO6, PIAS4, ELOB,
CRK, SAC3D1, CDT1, TIMM13, GRK6, AP2S1, ALKBH4, CCNJL, RNF126, ORMDL2, POLG, MYO19, MAP2K2, PRDX5, TIMM22, LSM4, SPOUT1, PTBP1, RPUSD1, TP53I13, POLD1, ALKBH7, NFKBIL1, ZNF784, CDKN2D,
ZNF385A, UBL7, TMEM250, RP11-295K3.1, NELFE, TEAD4, PI4K2A, HOXD11, PHPT1, PTGES2, SNRPB, HSPBP1, NABP2, C7orf25, TAX1BP3, TBL3, TMEM238, RXRA, COX4I1, NUDT14, GFER, C1QL1, SLC25A11, ACTR5, CELSR2,
PRICKLE3, PLEKHF1, HADHA, MRPL2, HRAS, DAB2IP, RPP25, BCL2L12, ADAT3, PMPCA, HOXA5, TMEM74, LMAN2, CLTB, CFL1, IRX4, GTF3C5, MRPL4, DDIT4, NOSIP, MRPL52, DUT, HSD17B1, ELP5, TSEN54,
FANCA, PRPF6, ZNF408, UNC45A, LIPT2, GJD3, WDR18, C17orf100, LTB4R2, MPDU1, WDR91, C21orf58, SCAND1, ABHD16B, E2F1, ACTN4, NR2C2AP, TPRA1, APRT, MRPL12, CISD3, TSPO, GPR137, ZNF668, TMEM161A
